Organism: Rattus norvegicus
Source: miEAA, GO Annotations indirect mature

microRNAs (9):
rno-miR-1-3p, rno-miR-145-5p, rno-miR-17-5p, rno-miR-181a-5p, rno-miR-182, rno-miR-206-3p, rno-miR-27a-5p, rno-miR-31a-5p, rno-miR-320-3p

microRNA set: positive regulation of fat cell differentiation (GO:0045600)
